Disease: chikungunya
Species: Rattus norvegicus
Database: Alliance of Genome Resources disease annotations
Description: A viral infectious disease that results in infection located in joint, has material basis in Chikungunya virus (Alphavirus chikungunya), which is transmitted by Aedes mosquito bite. The infection has symptom fever, has symptom arthralgia, and has symptom maculopapular rash.
Identifier: DOID:0050012
Synonyms: chikungunya fever; Chikungunya Virus Infection; Chikungunya Virus Infections
Parent terms: is a Alphavirus Infections
Evidence codes: IEA electronic annotation

Associated genes (2):
- RT1-B (RT1 class II, locus B): implicated via orthology, IEA based on HLA-DQB1 (Hsa)
- RT1-Bb (RT1 class II, locus Bb): implicated via orthology, IEA based on HLA-DQB1 (Hsa)
